gga-miR-103-1-5p
Gallus gallus, miRDB v6.0

Method: targets predicted by MirTarget, scored from 50 to 100; a score above 80 is most likely real

Predicted targets, score 80 to 90 (7):
TMEM43, LOC421690, ENPP1, COPB1, LYSMD4, NUDT21, TMOD2

Predicted targets, score 90 to 100 (2):
- BTG2 (BTG anti-proliferation factor 2)
- PLS1 (plastin 1)

Transcript models since retired from RefSeq, score 80 or more (12):
XM_015276845, XM_015276844, XM_413805, XM_015276840, XM_015276838, XM_015276841, XM_425084, XM_015276843, XM_015291966, XM_015276839, XM_015291967, XM_015276842
